ZBTB12 (zinc finger and BTB domain containing 12)
Homo sapiens, TFLink, small- and large-scale evidence

Targets (1141):
MRNIP, CDKN1B, IFT81, CGRRF1, GSE1, COMMD3, ABCF3, TEX10, VPS39, HSPA2, MAFF, MAPK4, DIS3L2, HEATR5A, ZNF717, PI4KB, B4GALT6, GSTA4, GALNT3, REPIN1, ACVR1, JADE1, CTU1, UBAP2L, DMRT3,
NBR1, RSPH1, VTA1, ARMH4, PGM2L1, ZNF775, CDKL3, KLHL17, CUEDC1, DCAF1, WDR12, SLC31A2, C1orf56, CNOT8, BRPF1, GLA, MKNK2, SMARCD2, TARS2, FEM1A, EIF4G1, EP300, DDX51, RNF43, HOXA4,
STX10, KPNB1, PLS1, DRAP1, STOML1, KLHDC3, WRAP53, SPG21, ATP11A, LENEP, CENPU, RNF227, GPR4, NUP88, COMMD1, TRIM68, PSMD11, CPEB4, BCL2L13, ASB11, C1GALT1C1, IRF3, CFAP298, IMPDH1, ARPC5,
MN1, ZBED8, PTPN1, MXI1, WDR36, CAV1, KAT7, XPC, LAMP1, SLBP, NKRF, SPC24, NFIB, ACTA2, DYM, SASS6, PARP1, ZNF227, NOL11, MEF2A, CCT3, WDR62, MICAL3, RPAIN, HSPA6,
CEP41, ZNF226, CDH24, SOX13, ILDR2, MSMO1, FAM227B, FOXL1, KCTD10, BFSP1, NDUFB9, HMGN3, TBCB, ARFGAP2, CLN3, VPS35L, ZNF140, GTPBP3, HSCB, HYAL3, MGAT1, LIG3, FKBP3, ATP1B2, MYL6B,
PPP1R12A, TFAM, CDK11A, SNCAIP, P4HB, ZNF460, METTL17, CLDN23, SPHK1, CETN3, FAM174B, USP45, WDR11, CEP57, TBC1D22A, COX6B2, PIGL, TEX22, DYNLL1, SNAP23, MIEF2, LTBP4, HUWE1, UBE2S, SPEN,
PLEKHG4, NHS, PROCA1, STRN3, DYNLRB1, RNF170, CHCHD2, KMT2B, ESYT1, SCO1, PGM1, NME2, CREB3, MYPN, VIM, NME1, CLSTN1, MAP3K7, EPHX2, DCAF7, LEPR, APOO, RSRC1, SLC27A1, ATP6V0B,
PRKCH, CYP20A1, YAP1, WNT5B, ZNF862, HOXB13, PRRT1, CHUK, FBXW8, FLOT1, JMJD4, TRIO, UBC, HELQ, SPNS1, MED23, PARS2, STX16, BRD10, ECE1, DUS4L, TOB1, HSPD1, ASPH, SESN1,
NIPSNAP1, IQSEC1, SUPT16H, TTC23, CUL3, ZNF3, HMG20A, USP17L23, STX18, DNAJC17, PAPOLA, NUFIP1, LLPH, ITPK1, CLGN, SORT1, ZNF320, SYPL2, MIB1, UFM1, ZNF585B, ZBTB26, ARRDC3, KDM1A, ETV4,
POLR1H, ZFP91, KMT2C, BRWD1, PLEKHG2, ZSCAN26, DRC4, CLTC, CERT1, VIRMA, SERPINI1, ABHD12, ITGA7, ENPP3, DCLRE1C, NDUFA3, RAB6A, EPRS1, BBS2, EIF5, ZNF573, TTC23L, RIC8B, BLOC1S1, RPS6KA2,
CORO6, ZNF668, DGAT2, MORN1, PSCA, UBAC1, CDHR4, DZANK1, INAFM1, ADNP, RAB10, DBP, HSD17B14, NTAN1, ERC2, SAFB, NPC1, SLC4A7, EHMT1, TLX1, MSI2, S100A2, RPL36A, SDHAF2, CDC26,
ABHD13, IER2, USP3, PGK1, SLC35A4, TRIP12, PRICKLE1, SLC33A1, SESN3, TMEM219, NAIF1, DDX5, JARID2, CCT5, AHCTF1, TSC22D1, PALM2AKAP2, MORC3, ATF5, VPS33A, NELFA, ZMYM6, IDS, ZNF283, SLC9A1,
ZNF776, ZNF518A, RBCK1, POLDIP3, PRPF4, DNAJB6, TLN1, NUDCD1, CENPT, HEBP2, TRPC1, RIMKLB, COG2, MORC4, GPSM3, ASF1B, ZNF404, ST6GALNAC2, TEDC1, ENY2, ERF, TM9SF2, PPP2R5A, AP3B1, NDUFS3,
DIS3, GRHL3, TBC1D9, MFN2, GCFC2, SNAP47, HNRNPH2, MED25, GPN1, ZBTB35, HAUS4, ITGB3BP, ZNF780A, XRCC6, STX16-NPEPL1, PSMB3, TSACC, PDE4DIP, GLB1L3, FAM133B, RPL29, DEDD2, ITPKC, ZNF768, PTK2,
LEPROT, ARV1, RSPH4A, DPH2, PCM1, ZIC5, CSE1L, RAB3D, SLC30A6, CDHR2, ATP6V1C1, ATF6, SLC25A17, IDH3B, ORAI1, INO80C, ZNF217, BICRAL, RPL7L1, NFKBIL1, MRPS18B, GATAD2A, ZMYND15, GGPS1, STAT2,
PPFIA3, POFUT3, MRPS31, PPT2, GDF5, FCHO2, NOLC1, RAB11FIP2, EML2, TUFM, ATP7A, EMP2, PTK2B, NUP107, C15orf40, POLR3G, HAGH, ARID5B, JAK1, TOP3B, NLRP1, PC, SIPA1L3, ZSWIM5, CCDC8,
TM9SF3, ATXN2, CNPY4, DNAJC11, TRMT13, ZBTB8B, CCT6B, MBLAC2, C10orf67, ATAD2, TMEM242, HINT2, MRPL16, NDUFAB1, PPP6R3, ZSWIM6, ERP29, POLR3F, SLC61A1, PXMP4, BCAS3, THOC7, HEXA, PPIP5K2, TXNDC9,
HBS1L, STEEP1, DNAJC13, TMEM183A, GNPAT, RBM27, RPP40, PDXK, ATXN7, SAMD8, PARP3, DCP1A, UBE2Z, ELOVL5, UBAP2, RTTN, KIF23, STAT6, ZRANB3, GOLM2, PTBP2, POGLUT2, ARL6IP5, KIF17, AP2B1,
CFAP298-TCP10L, MDK, ARMH3, LPXN, TGIF1, PTER, RO60, CCNL1, PAPSS1, JDP2, NBEAL1, FADS2, TRAPPC3, MYCBPAP, AGFG2, NHSL3, NRBP2, TYMS, ZFYVE19, WIZ, SLC1A3, ISLR2, RRS1, LGALS1, INKA2,
HNRNPA1, TOR1AIP1, TMEM205, PAK2, PPP6R1, ANKRD49, RRP9, DTWD1, DMAP1, ZNF558, GALK2, ZC3H12C, BCL9, CAPNS1, PLA2G6, TMEM147, TATDN1, TOPBP1, CENPA, DYNC2I2, CIC, RHBDD3, STAT3, MON1A, L3MBTL2,
C2CD3, NOC2L, ATR, ZSCAN23, CFLAR, C12orf76, HSDL2, PLCD3, NICOL1, TWSG1, CALM2, MCOLN1, ANGEL2, TTC13, VIPAS39, CUL4A, ZFP91-CNTF, GNAI2, RHBDD1, UQCRH, GATAD2B, SLC25A42, TSEN15, APPBP2, TESMIN,
THOC6, MED20, CEP170, FNBP4, PAXBP1, PIBF1, UBE2B, HNRNPA0, NFATC4, RECQL5, STIP1, CTDSP2, RAI14, INTS12, FMNL2, CAMKMT, URGCP, ZNF513, DDX17, NUDT9, GIN1, SF3A3, EWSR1, STARD3NL, CLASP2,
RPA2, HCN3, ALG13, RUNDC1, TRMU, WAS, APBB3, DCTN4, RCOR1, ANO8, GAL3ST4, SRSF4, ZNF354B, CDC42EP4, MIA2, YTHDF2, EPHB4, XPO1, AKIRIN2, CCNE1, OGG1, NDUFB1, ELF1, MED24, GRIPAP1,
SORBS2, TMEM9, TBX18, ZNF468, TTC21B, LRRC28, VWA3B, SLC29A2, PTMS, ATG16L2, EVA1C, SMAD6, AAAS, CARD8, ZMAT2, EGR1, CFAP20, OLA1, FAM76B, PPM1B, PRKCSH, RPL37, LAMA3, TAOK2, SPANXB1,
ACTR2, SAP30BP, GPATCH3, LEMD3, COQ8B, KIF1C, MACF1, FBLN1, B3GALNT2, SUZ12, BIVM, ZNRD2, OSCAR, EMP3, C22orf46P, POLK, AMOTL1, ZNF736, TRDMT1, RPL37A, SELENOF, PDCD10, BOD1L1, DDIT4, TMEM94,
C11orf68, NUP133, SLC19A2, PABIR2, RBM42, PEG10, SPTLC2, VARS2, SYNGR2, ARID4A, HS3ST3A1, PKN1, ANKRD18A, MEA1, XTBD1, ULK3, LONRF1, LSM14A, ANO10, RBM17, FAM228B, CALM1, NKIRAS2, SPAG4, HPGD,
SMC1A, ZNF343, CAPS2, ZNF566, EPHA7, ZNF765, ZC3H10, R3HDM1, PNKP, ZFYVE16, CCNH, DHPS, TAF11, LRTOMT, HOXD11, GLI1, UBXN8, AMDHD2, INCA1, ARID1A, RPS11, NUP62, GMCL1, RASSF1, TET1,
TMEM255A, TRAPPC12, EFCAB7, CDIP1, MTRF1L, TUBB4B, MYO5B, NDUFS7, DALRD3, PKN2, CCDC121, SEPTIN3, SLC3A2, COMMD2, PHB1, USP39, PICK1, NCLN, RFTN1, ZFP90, FUZ, LMO4, KBTBD4, GPS2, TOMM34,
DOLPP1, AP3B2, DPF3, TSPAN31, AGO1, ACTRT3, ZC3H7A, CCDC159, EIF4A2, POMGNT2, CCND2, XKR6, MATCAP2, CHCHD1, GINS1, PLAUR, ZCCHC4, MCTP1, PGP, AURKAIP1, DUSP6, OSBPL1A, NAA80, PHTF2, LRRC41,
PLD4, ZNF436, NUP54, TRIM35, PTGES3L, ZNF823, HCFC1R1, PAM, DMAC2L, ESD, RAB11B, PAX3, MMAB, ZNF879, DNAJB12, TMCO1, CEP120, FANCM, MIPEP, SLC35F1, MTF2, ST13, PIP4P1, NDUFAF3, RER1,
APMAP, TYK2, ZNF282, GSTCD, ANO6, DMC1, CLK4, ELP6, NEK8, PELP1, PRKD2, JRK, SPPL3, NDUFA10, NCAM1, DLGAP5, ATP11C, BYSL, ZNF383, ZNF44, ZNF337, CCDC117, MYO5C, UBE3B, PPP4C,
AHSA1, HNRNPAB, PSMB7, SLC2A4RG, TECR, PPP1R10, CRLF3, TXNRD1, ODAD3, ZNF441, DLK2, PAFAH1B3, ZNF48, SRRM2, BRCA1, CHCHD5, PTDSS2, ROBO3, HNRNPUL1, RTCA, AP3S2, YKT6, ARID4B, CEP95, LRRC20,
GIPC1, MEF2C, NOC4L, RPL23A, WDR20, CCNO, LMNB1, ZNF609, VAV3, DRG2, NPAS3, LMNB2, FAHD1, FBXW7, ZNF782, AXL, PADI1, FRMD5, MEIS1, PREPL, GCHFR, TPGS1, FANK1, TRABD2A, FRMD4B,
LHX9, JUND, NUMA1, CRTAP, BARHL2, ZBTB12, IL4I1, METTL9, PSMA4, ZFP14, RPL36A-HNRNPH2, CTDSP1, TXNL4B, KIFC2, SLC25A4, AKNA, SGF29, LRP11, GTF2I, CPSF7, MVK, MACO1, STT3A, NAXE, BTK,
SMC3, TBC1D17, DNAJB4, CEP250, SLC1A4, PGF, ZNFX1, SMG8, SP4, ZNF197, UTP25, COMMD9, AKT1S1, MSRA, RAB11A, CLCN3, PLXDC1, ZNF280B, NXF1, SART3, FAM24B, MRPS18C, ZFTRAF1, TROAP, ECEL1,
TLCD1, DST, EIF2B5, COQ8A, GTF2H4, VPS72, PCID2, LAMA4, CBFB, FBN2, PLK4, ATP2A2, MRPL1, SDCCAG8, RSPH3, FANCC, IGSF9B, EFNA4, AGBL5, GBA1, DACT3, STIM1, USP31, NUTF2, EIF5A,
CALR, MAGOH, FOSB, CALM3, ILF2, GPX1, GPD2, FCHSD2, TMPO, MAP4, MADD, ZFAND4, SMAP1, ZBTB14, CHEK2, NFE2L1, AKT2, AARSD1, DUSP22, FOXJ3, ASCC1, RCBTB2, DEGS1, NCKIPSD, COPB1,
MTUS1, GATA3, PLCH1, PTMA, HSP90AA1, KLHDC9, NUS1, NEK2, HSPE1, ZNF546, FAF1, SERTAD4, MRPS26, YIF1B, NAA20, BCL2L12, C1orf21, HMGB2, STK40, ZNF646, MRPS10, RBM8A, DKKL1, DHX38, MIDN,
PAM16, ZNF443, MAP7D1, FBXO36, EIF4A1, SUCO, CHEK1, SETD6, CDCA4, ALDH16A1, TBPL1, SFXN5, BAX, RBM3, GUCY1A1, NADK2, ADRA1A, C6orf62, MARCHF6, SAFB2, MAFG, RASD2, DMXL1, MYH9, HMGN4,
ZNF563, TAB2, GNB2, PPME1, LIG4, LRFN3, RPS12, PACS1, PIM2, CRTC2, CLUH, CXorf58, TSHZ3, GBA2, NOP16, FAM174C, LRRC75B, MEAK7, STX6, IMPACT, PTPN14, FDFT1, ENDOV, TAF6, ZNF165,
CWC25, POU2F1, HOXB3, IFT27, ARMC7, APBB2, TBX6, PRPF38B, KIF11, QTRT1, MYBL1, AP4E1, GJC2, BAZ2A, RBM15, HSPE1-MOB4, KBTBD6, PFN4, C19orf73, NHSL2, HOXC6, PSTPIP2, SF3B4, RIBC1, TUFT1,
FUT8, RANBP9, KAT6B, STAG1, DCTN1, CDC42SE1, ATP6V1E1, TRIM41, INTS14, NUP155, SLCO5A1, SKIL, C8orf88, FBXW2, CPSF2, SNRPA1, ATP6V1G2, ZNF687, NPHS1, LDAF1, FER, EIF5B, IPO8, IRS2, MAPKAPK3,
NCAPD3, XPNPEP3, FAM117A, PDCD7, FBXW11, ADGRL1, OGA, EFCAB6, ULK2, ABR, KANSL1L, IPO13, TCP1, PIH1D1, FBXO24, CA11, ELOA3DP, ZC3HAV1, RRM1, CDNF, SMARCAL1, ENGASE, ZNF28, CDK1, CBX1,
SLC24A1, CHRM1, CUEDC2, KRT8, MRPL4, ZNF286A, ZNF76, MCF2L, NABP2, TPMT, ULK4, RHCE, NFKBIZ, ABHD3, TBCC, C1orf174, ATP2B4, BTN2A1, BRF1, ACAT1, PRKCZ, VPS26B, FSAF1, ARHGEF12, PDE4D,
RPS7, RBM10, NDUFS8, DLAT, SLFN5, TP53, SYTL3, FAM221A, DNAJB1, GPALPP1, ADPRM, SLC25A25, PRR14, SOD1, KANK1, BATF3, FZR1, ATXN7L1, PTCH2, SIRAL2, APLP1, TCF3, SAMD4B, TMEM116, ZNF554,
SDHC, DNAAF3, PRP4K, HIF1AN, CCNG2, CCBE1, GLIPR1L2, TJP3, EIPR1, GINS3, RARS1, LYPD5, PHLPP1, SLC27A6, WDR87, BCL6
